molecular function regulator
Mus musculus, miEAA, miRPathDB GO Molecular function mature

microRNAs (9):
- mmu-miR-133b-3p
- mmu-miR-1905
- mmu-miR-27a-5p
- mmu-miR-3112-5p
- mmu-miR-34b-3p
- mmu-miR-484
- mmu-miR-490-3p
- mmu-miR-501-5p
- mmu-miR-710
